Organism: Homo sapiens
Source: ChEA3 tissue library, urinary
Content: genes co-expressed with the factor in samples of this tissue

Co-expressed genes (300):
JUNB, FOSB, NR4A2, CBFA2T3, BTG1, CSRNP1, NR4A3, IER5, SOCS3, OLR1, RP11-989E6.13, ATF3, PLK3, NDEL1, DUSP5, TMPRSS13, FASLG, PSAPL1, NLRP3, KDM6B, RNF19B, LST1, OSR2, MYO18A, SPI1,
FOS, PLEK, ZFP36, RP11-416L21.2, AC016739.2, RP11-350J20.9, FCN1, KRT8P5, RP11-314A15.2, CCN5, SERPINH1P1, RP1-4G17.5, RP11-430C1.2, AC079150.2, RP11-615I2.3, BIRC8, DNAJB1P1, RNF19BPY, CALM2P2, LA16C-3G11.7, GABRA3, NDUFB5P1, B3GNT2P1, PRR13P4, ACTBP11,
ZFP36L1, RP5-972B16.2, CTC-512J14.7, DUSP1, CD300E, WASF4P, CTNNA1P1, SEPTIN7P8, RP11-553L6.3, PIM1, MSNP1, RP11-96C23.12, WAS, BMPR1AP1, R3HDM2P2, MEF2D, FLT1P1, MAP3K8, RP1-22N22.1, RANP3, AC006028.11, NPM1P6, PNRC1, RP11-157J24.1, POTEJ,
CFL1P4, EGR1, ACTG1P21, TREML2, ARL2BPP2, CLIC4P1, CAP1P2, SDC4P, CCDC9, SEPTIN7P7, RP11-395B20.2, PTMAP2, CTA-714B7.4, CNN2P10, RP11-548K12.2, ALDOAP1, CD40LG, PPATP1, NPM1P52, CDV3P1, DYNLL1P3, MYL6P5, RNF103-CHMP3, RP11-641A6.5, RP3-393P12.1,
VEZF1P1, TUBBP8, EIF2S2P3, TUBB8P6, BRWD1P1, RP11-23F23.3, RP4-803A2.1, AC005795.1, POTEKP, HNRNPH1P3, YWHAQP7, RP11-77P16.1, PROS2P, PTP4A1P2, UBBP1, AC005077.7, PPP1R2P5, RP11-39C10.1, CALM2P3, STK24P1, RP3-432I18.1, RPL35P8, BTF3P9, CLIC4P3, NPM1P43,
H3-5, RP11-572M11.2, MYL6P2, ANP32BP3, AL138479.3, KRT8P18, CACNG3, RP11-32B5.1, UBBP3, FKBP1C, RPL3P2, RPL18P13, ZFP36L2, OLA1P1, ACTBL2, DEFB124, JDP2, RP11-379K17.2, RP11-438L7.3, RPS4XP17, ANP32BP1, PRPF38AP1, RP11-514O12.4, KRT8P10, RP11-313E4.1,
ALDOAP2, CTD-2315A10.1, RP11-388B24.4, HNRNPA1P18, TOB1, CSNK1A1L, RP11-168J18.6, RP11-385M4.2, TLNRD1, HLA-F, PKMP2, HMGA1P6, TRIM34, RP11-1217F2.1, PES1P2, RP11-93O17.1, RP11-538P18.1, RP11-759L5.2, SHC1P1, RPL10L, HNRNPA3P2, RP11-30M20.1, KRT73, TMED10P1, RP11-676M6.1,
RP3-406A7.3, RAP1BP1, RP11-329A14.2, DAZAP2P1, RPL34P33, AC002056.3, HSP90B2P, RP3-323K23.3, PTGES3P1, RP11-492I2.1, HNRNPA1P43, AC111200.7, RP11-368M16.6, RPS8P3, NUCKS1P1, AC068137.13, NPM1P49, RP11-307I14.2, BTBD10P1, H4C12, AC009413.2, RP6-218J18.2, BRAFP1, RP11-386M24.4, ZC3H12A,
XTBD1P1, AC017079.3, AC108039.1, PHOX2A, RP11-815J4.5, MTCO1P24, RP1-28C20.1, RPS19P1, SMARCE1P5, RP11-92C4.4, RP13-75G22.1, DHX9P1, NR1D1, SNRPFP1, RP11-529G21.3, GRK6P1, HNRNPA1P64, PDIA3P1, HSP90AA6P, SCDP1, AC013470.6, SERBP1P6, RP11-161H23.10, RP11-295H24.3, RP11-241F15.9,
HSPA1L, PAX4, RP11-129H15.4, ACTR3P3, RP1-182O16.1, CLIC1P1, RP11-164H5.1, EEF1B2P2, YWHABP1, RP11-37J13.1, RP11-672L10.5, CTD-2200P10.1, MINK1, DNAJA1P5, PTMAP1, RIOK3P1, IL27, NUDT4B, NUDT4P2, ATP5MC2P1, RP11-147K6.2, RP3-486I3.4, HS6ST1P1, MTRNR2L13, GNAI2P1,
CTB-85P21.1, RPS4XP3, AC026271.5, SMAD7, RP1-130L23.1, RP11-219G17.6, EIF3LP3, RP11-229A12.2, EIF5P1, RP11-137N23.1, CTD-2287O16.1, DPH3P1, AC007677.2, PGAM1P2, PTBP1P, RP11-342M1.7, HSP90AB6P, RP11-154D3.1, FBXO33, RPL7P5, RPL36AP6, EEF1B2P6, AC114755.4, HNRNPA3P1, AC104076.2,
RBMXP4, RPLP1P11, UBBP4, RP11-126D17.1, PPP1R12BP1, RPSAP28, HNRNPH1P2, RP11-215P8.1, RP1-146I3.1, RPS4XP10, RP11-480I12.2, EEF1GP3, PCNPP3, UBE2HP1, JUN, RP11-411B10.5, RPSAP31, CACNG2, RP11-12A20.7, KRT18P20, RP5-837J1.1, RP11-417L14.1, PTMAP8, ANP32AP1, SRPK2P1

Transcription factor: KLF4 (KLF transcription factor 4)
